Organism: Homo sapiens
Source: Harmonizome dataset GeneRIF Biological Term Annotations
Set type: biological term
Association: gene-biological term associations from literature-supported statements describing functions of genes
Measurement: association by literature curation

Genes (17):
- ARHGAP35 (Rho GTPase activating protein 35)
- CHD7 (chromodomain helicase DNA binding protein 7)
- DOK1 (docking protein 1)
- FRK (fyn related Src family tyrosine kinase)
- IGF1R (insulin like growth factor 1 receptor)
- IRS4 (insulin receptor substrate 4)
- KRTAP3-4P (keratin associated protein 3-4, pseudogene)
- MAPK14 (mitogen-activated protein kinase 14)
- MAPK7 (mitogen-activated protein kinase 7)
- MET (MET proto-oncogene, receptor tyrosine kinase)
- PTK6 (protein tyrosine kinase 6)
- PTPN1 (protein tyrosine phosphatase non-receptor type 1)
- RHOD (ras homolog family member D)
- SOCS3 (suppressor of cytokine signaling 3)
- STAP2 (signal transducing adaptor family member 2)
- STAT3 (signal transducer and activator of transcription 3)
- STAT5B (signal transducer and activator of transcription 5B)

Gene set: brk
